Organism: Homo sapiens
Source: Human Phenotype Ontology gene annotations

Genes with this phenotype in their diseases (1):
- SLC26A2 (solute carrier family 26 member 2): Multiple epiphyseal dysplasia type 4 (ORPHA:93307, frequent); multiple epiphyseal dysplasia type 4 (OMIM:226900, 7/10)

Phenotype: Double-layered patella
An anomaly of the patella characterized by two layers visible on lateral knee X-ray such that one layer is in front of the other in the sagittal orientation (See Figure 2A and 3B of PMID:12966518). This finding persists into adulthood.
Identifier: HP:0031174
Parent terms: is a Abnormal patella morphology
